# SEVERE COVID-19 INFECTION WITH RESPIRATORY FAILURE (ANALYSIS I)

Organism: Homo sapiens
Source: Enrichr library GWAS Catalog 2025
Set type: genes mapped to variants associated with a trait
Resource: https://www.ebi.ac.uk/gwas

Genes (17):
ABO, B3GNT3, CCR9, CXCR6, DDX1, DLGAP1, DPP9, FYCO1, LZTFL1, PTPRN2, SLC6A20, TAFA2, TINCR, TRIM5, WDR59, XCR1, ZNF521
